Phenotype: abnormal chromosome morphology during vegetative growth
Species: Schizosaccharomyces pombe
Database: PomBase single-locus phenotype annotations
Description: A physical cellular phenotype observed in the vegetative growth phase of the life cycle in which the size, shape, or structure of one or more chromosomes is abnormal.
Identifier: FYPO:0000848
Parent terms: is a decreased catalytic activity; is a abnormal subcellular component during vegetative growth; is a abnormal chromosome morphology
Child terms with annotated genes: mitotic chromosome fragmentation upon segregation (6); abnormal chromosome morphology, single irregular mass (1); circularized chromosome (9); aggregated mtDNA (2); abnormal chromosome morphology, indistinct DNA (2); telomeric regions absent from linear chromosomes (4); abnormal chromosome morphology during cellular response to acetaldehyde (1)

Genes whose perturbation gives this phenotype (10):
- cdc10 (DNA-binding transcription factor, MBF transcription factor complex subunit Cdc10): cdc10-129 (amino_acid_mutation, Not assayed or wild type, gel electrophoresis) PMID:7957098
- cdc23 (MCM-associated protein Mcm10): cdc23-M36 (amino_acid_mutation, Not assayed or wild type, gel electrophoresis) PMID:11606526
- crm1 (karyopherin/importin beta family nuclear export signal receptor Crm1): crm1-809 (amino_acid_mutation, Not assayed or wild type, microscopy) PMID:2647765; caf7-ts (unknown, Not assayed or wild type, microscopy) PMID:8569688; crm1-119 (unknown, Not assayed or wild type, microscopy) PMID:2647765
- hsk1 (Dbf4(Dfp1)-dependent protein kinase Hsk1): hsk1-1312 (amino_acid_mutation, Not assayed or wild type, gel electrophoresis) PMID:11027263
- mcl1 (DNA polymerase alpha accessory factor Mcl1): mcl1-1 (partial_amino_acid_deletion, Not assayed or wild type, gel electrophoresis) PMID:12455694
- mcm2 (MCM DNA helicase complex subunit Mcm2): cdc19-P1 (amino_acid_mutation, Not assayed or wild type, gel electrophoresis) PMID:9914167
- mcm7 (DNA replication licensing factor Mcm7): mcm7-98 (nucleotide_mutation, Not assayed or wild type, gel electrophoresis) PMID:11606526
- pmt3 (small ubiquitin-like modifier pmt3): pmt3delta (deletion, microscopy) PMID:10567589
- rad4 (BRCT domain protein Rad4): cut5-T401 (amino_acid_mutation, Not assayed or wild type, gel electrophoresis) PMID:7957098
- rpn11 (proteasome regulatory particle lid subunit RPN11): rpn11+ (wild_type, Knockdown, microscopy) PMID:7769002; rpn11delta (deletion, microscopy) PMID:7769002

Further genes annotated to more specific terms (21):
cam1, cce1, ccq1, dam1, hus5, new13, oca3, pht1, pot1, ptc1, rad31, rap1, stn1, swi1, taz1, tbf1, ten1, ter1, tpz1, trt1, wip1
